Gene list: receptor localization to synapse (GO:0097120)
Species: Caenorhabditis elegans
Database: WormEnrichr library GO Biological Process GeneRIF
Set type: genes linked to the term through PubMed papers that mention both

Genes (18):
Y105E8B.7 cmk-1 cul-3 unc-5 lin-10 pmk-3 magi-1 ptp-3 uev-1 sol-1 glr-2 unc-6 eat-2 kel-8 dat-1 mig-10 glr-1 sphk-1
